Organism: Homo sapiens
Source: MSigDB 2026.2.Hs, GO biological process

Members (255):
AACS, ABAT, ABCC8, ABCG1, ACHE, ACSL3, ACSL4, ADAM8, ADAM9, ADCY8, ADORA2A, AKAP5, AKT1, AKT2, ALDOA, ANG, ANK3, ANKRD1, ANP32B, ANXA13, APBB1, APBB3, APOE, APP, ARF6,
ARRB1, ASPH, ATP13A2, ATP2C1, B3GAT3, BAD, BAG3, BAIAP3, BCAP31, BLK, BMP6, BSG, C1QTNF3, C2CD2L, C2CD5, CACNA2D1, CACNG4, CAMK1, CAMP, CAPN10, CARTPT, CASR, CCT6A, CD2AP, CD33,
CD38, CDH1, CDK1, CEMIP, CEP120, CEP131, CEP135, CEP290, CEP295, CHP1, CHP2, CHRM1, CIB1, CLN3, CNST, CORO2B, CPAP, DMAP1, DNM1L, DOC2B, DYNLL1, ECT2, EDEM1, EDEM2, EFCAB7,
EFNA5, EMD, EP300, ERBB2, EXPH5, F2RL1, FAM170A, FFAR1, FGA, FGB, FGG, FLNA, FRMD4A, FYN, GAS6, GCG, GCK, GHRL, GIPR, GLUD1, GNAS, GOLPH3, GOLPH3L, GPER1, GPLD1,
GPRC6A, GSK3B, HCAR2, HCLS1, HDAC3, HLA-DRB1, HNF1A, HPCA, HRAS, HSP90AA1, HYAL2, ICE1, IER3IP1, IGF1, IL13, IL1A, IL1B, INS, IPO5, IRS2, ISL1, ITGAM, ITGB1BP1, ITGB2, JAK2,
JUP, KCNB1, KIF20B, LEP, LINC01134, LRRC8A, MAVS, MCU, MDM2, MIEF1, MIEF2, MIR199B, MLLT6, MLXIPL, MRGPRE, MTCL1, MYH10, MYO18A, MYRIP, NADK, NEUROD1, NKX6-1, NLGN2, NMU, NNAT,
NR0B2, NR1H4, OAZ1, OAZ2, OAZ3, OR51E2, OSBP, OXCT1, PAK1, PCK2, PCM1, PCNT, PDCD10, PDX1, PDZK1, PGRMC1, PIK3R1, PIK3R2, PLA2G1B, PLA2G6, PLK3, POFUT3, POFUT4, PPARD, PPARG,
PPIA, PPID, PPP3CB, PRKACA, PRKACB, PRKACG, PRKCA, PRKCD, PRKD1, PRKN, PRNP, PRP4K, PRR5L, PSMD9, PTPN23, RAB29, RAC1, RACK1, RAN, RAPGEF3, RAPGEF4, RBM22, RBP4, RFX6, RIPOR1,
RPH3AL, RUFY3, RXRA, SFN, SIRT3, SIRT6, SLC2A2, SLC30A8, SMAD3, SOX4, STOM, STX4, SYBU, SYTL4, TARDBP, TCAF1, TCAF2, TCF7L2, TCP1, TENM1, TGFB1, TGFB2, TGFB3, TLR2, TLR4,
TM7SF3, TMED10, TMEM181, TMEM97, TNF, TPR, TREM2, TRIM28, TRPA1, TRPM4, TRPM5, TSG101, TUNAR, UBR5, UCN3, UNC13B, VAMP2, VEGFC, VPS28, VPS35, WLS, WRAP53, XBP1, XPO4, YWHAE,
ZC3H12A, ZDHHC2, ZFAND1, ZIC1, ZPR1

Gene list: GOBP_POSITIVE_REGULATION_OF_ESTABLISHMENT_OF_PROTEIN_LOCALIZATION
positive regulation of establishment of protein localization
Exact source: GO:1904951
